Organism: Homo sapiens
Source: Human Phenotype Ontology gene annotations

Genes with this phenotype in their diseases (157):
- GJA5: chromosome 1q21.1 deletion syndrome (OMIM:612474, 1/21)
- MED16: Guillouet-Gordon syndrome (OMIM:621220, 1/18)
- TRMT10A: Primary microcephaly-mild intellectual disability-young-onset diabetes syndrome (ORPHA:391408, occasional)
- KCTD1: scalp-ear-nipple syndrome (OMIM:181270, occasional)
- CRIPTO: Microform holoprosencephaly (ORPHA:280200, frequent); Midline interhemispheric variant of holoprosencephaly (ORPHA:93926, very frequent); Lobar holoprosencephaly (ORPHA:93924, very frequent); 2 more
- NARS1: neurodevelopmental disorder with microcephaly, impaired language, and gait abnormalities (OMIM:619091, 1/22)
- NF1: Neurofibromatosis type 1 due to NF1 mutation or intragenic deletion (ORPHA:363700, occasional)
- FGF8: Microform holoprosencephaly (ORPHA:280200, frequent); Midline interhemispheric variant of holoprosencephaly (ORPHA:93926, very frequent); Lobar holoprosencephaly (ORPHA:93924, very frequent); 2 more
- CAMK2A: intellectual developmental disorder, autosomal dominant 53 (OMIM:617798, 1/14)
- HUWE1: intellectual developmental disorder, X-linked, syndromic, Turner type (OMIM:309590, 6/21)
- SMC1A: developmental and epileptic encephalopathy, 85, with or without midline brain defects (OMIM:301044, 1/10); Semilobar holoprosencephaly (ORPHA:220386, very frequent)
- FOXH1: Microform holoprosencephaly (ORPHA:280200, frequent); Midline interhemispheric variant of holoprosencephaly (ORPHA:93926, very frequent); Lobar holoprosencephaly (ORPHA:93924, very frequent); 2 more
- UBR5: neurodevelopmental disorder with speech delay and behavioral abnormalities (OMIM:621372, 1/1)
- ERCC3: Trichothiodystrophy (ORPHA:33364, occasional)
- OPHN1: intellectual developmental disorder, X-linked, syndromic, Billuart type (OMIM:300486)
- ABCC9: intellectual disability and myopathy syndrome (OMIM:619719, 4/6)
- SRC: thrombocytopenia 6 (OMIM:616937)
- QARS1: diffuse cerebral and cerebellar atrophy - intractable seizures - progressive microcephaly syndrome (OMIM:615760, 2/3)
- POLR3A: Wiedemann-Rautenstrauch syndrome (OMIM:264090, 1/3)
- MPLKIP: Trichothiodystrophy (ORPHA:33364, occasional)
- ATP6AP1: immunodeficiency 47 (OMIM:300972, 1/1)
- KMT2D (lysine methyltransferase 2D): Kabuki syndrome 1 (OMIM:147920, 3/3)
- GTF2E2 (general transcription factor IIE subunit 2): Trichothiodystrophy (ORPHA:33364, occasional)
- AASS (aminoadipate-semialdehyde synthase): Hyperlysinemia (ORPHA:2203, occasional)
- SNRPN: Prader-Willi syndrome due to translocation (ORPHA:177907, occasional)
- TRRAP: developmental delay with or without dysmorphic facies and autism (OMIM:618454)
- WDR4: Galloway-Mowat syndrome (ORPHA:2065, occasional)
- MKS1: Meckel syndrome, type 1 (OMIM:249000)
- RTTN: Microcephalic cortical malformations-short stature due to RTTN deficiency (ORPHA:468631, occasional)
- MSTO1: Mitochondrial myopathy-cerebellar ataxia-pigmentary retinopathy syndrome (ORPHA:502423, frequent)
- AARS1: trichothiodystrophy 8, nonphotosensitive (OMIM:619691, 1/2); Trichothiodystrophy (ORPHA:33364, occasional)
- FREM1: Non-syndromic metopic craniosynostosis (ORPHA:3366, frequent)
- SLC4A10: neurodevelopmental disorder with hypotonia and characteristic brain abnormalities (OMIM:620746, 2/5)
- SHH: Microform holoprosencephaly (ORPHA:280200, frequent); holoprosencephaly 3 (OMIM:142945); Midline interhemispheric variant of holoprosencephaly (ORPHA:93926, very frequent); 4 more
- STAG2: Alobar holoprosencephaly (ORPHA:93925, very frequent); Semilobar holoprosencephaly (ORPHA:220386, very frequent)
- IFT43 (intraflagellar transport 43): Cranioectodermal dysplasia (ORPHA:1515, frequent)
- RAB3GAP1 (RAB3 GTPase activating protein catalytic subunit 1): Cataract-intellectual disability-hypogonadism syndrome (ORPHA:1387, frequent)
- NUP107: Galloway-Mowat syndrome (ORPHA:2065, occasional)
- WDR35: Cranioectodermal dysplasia (ORPHA:1515, frequent)
- GSC: short stature-auditory canal atresia-mandibular hypoplasia-skeletal anomalies syndrome (OMIM:602471)
- SUFU: Microform holoprosencephaly (ORPHA:280200, frequent)
- IFT52: Cranioectodermal dysplasia (ORPHA:1515, frequent)
- NODAL: Microform holoprosencephaly (ORPHA:280200, frequent); Midline interhemispheric variant of holoprosencephaly (ORPHA:93926, very frequent); Lobar holoprosencephaly (ORPHA:93924, very frequent); 2 more
- GLI2: Microform holoprosencephaly (ORPHA:280200, frequent); Midline interhemispheric variant of holoprosencephaly (ORPHA:93926, very frequent); Lobar holoprosencephaly (ORPHA:93924, very frequent); 4 more
- PRPS1 (phosphoribosyl pyrophosphate synthetase 1): phosphoribosylpyrophosphate synthetase superactivity (OMIM:300661, 1/1)
- EBF3: Distal deletion 10q syndrome (ORPHA:96148, very rare)
- CARS1: Trichothiodystrophy (ORPHA:33364, occasional)
- RNF113A: Trichothiodystrophy (ORPHA:33364, occasional)
- CNOT3: intellectual developmental disorder with speech delay, autism, and dysmorphic facies (OMIM:618672, 2/16)
- ELN: Williams-Beuren syndrome (OMIM:194050, occasional)
- KIF26A: cortical dysplasia, complex, with other brain malformations 11 (OMIM:620156, 1/4)
- LAGE3: Galloway-Mowat syndrome (ORPHA:2065, occasional)
- DPM2: Congenital muscular dystrophy with intellectual disability and severe epilepsy (ORPHA:329178, occasional); congenital muscular dystrophy with intellectual disability and severe epilepsy (OMIM:615042)
- CEP57: mosaic variegated aneuploidy syndrome 2 (OMIM:614114, 1/1)
- PRKAR1B: Marbach-Schaaf neurodevelopmental syndrome (OMIM:619680, 1/6)
- SEPTIN9: amyotrophic neuralgia (OMIM:162100)
- TP53RK: Galloway-Mowat syndrome (ORPHA:2065, occasional)
- MLXIPL: Williams-Beuren syndrome (OMIM:194050, occasional)
- NTNG2: neurodevelopmental disorder with behavioral abnormalities, absent speech, and hypotonia (OMIM:618718, 3/16)
- KDM6B: neurodevelopmental disorder with coarse facies and mild distal skeletal abnormalities (OMIM:618505, 1/1)
- FGFR3: Saethre-Chotzen syndrome (ORPHA:794, occasional)
- STIL: Midline interhemispheric variant of holoprosencephaly (ORPHA:93926, very frequent); Lobar holoprosencephaly (ORPHA:93924, very frequent); Alobar holoprosencephaly (ORPHA:93925, very frequent); 1 more
- NUP133: Galloway-Mowat syndrome (ORPHA:2065, occasional)
- CNOT1: Pancreatic agenesis-holoprosencephaly syndrome (ORPHA:556955, occasional)
- SLC35A1: SLC35A1-congenital disorder of glycosylation (OMIM:603585)
- TARS1: Trichothiodystrophy (ORPHA:33364, occasional)
- PPP1R15B: microcephaly, short stature, and impaired glucose metabolism 2 (OMIM:616817, occasional); Primary microcephaly-mild intellectual disability-young-onset diabetes syndrome (ORPHA:391408, occasional)
- ZIC2: Microform holoprosencephaly (ORPHA:280200, frequent); Midline interhemispheric variant of holoprosencephaly (ORPHA:93926, very frequent); Lobar holoprosencephaly (ORPHA:93924, very frequent); 3 more
- CDON: Microform holoprosencephaly (ORPHA:280200, frequent); Midline interhemispheric variant of holoprosencephaly (ORPHA:93926, very frequent); Lobar holoprosencephaly (ORPHA:93924, very frequent); 3 more
- CDK19: developmental and epileptic encephalopathy, 87 (OMIM:618916, 2/3)
- NIN: Seckel syndrome 7 (OMIM:614851, 2/2); Microcephalic primordial dwarfism, Dauber type (ORPHA:319675, frequent)
- PYCR1: autosomal recessive cutis laxa type 2B (OMIM:612940, occasional)
- ARCN1: short stature, rhizomelic, with microcephaly, micrognathia, and developmental delay (OMIM:617164, 3/4)
- FARSB: Rajab interstitial lung disease with brain calcifications 1 (OMIM:613658, 2/5)
- PLCH1 (phospholipase C eta 1): Alobar holoprosencephaly (ORPHA:93925, very frequent)
- BICRA: Coffin-Siris syndrome 12 (OMIM:619325, 1/12)
- NSUN2: intellectual developmental disorder, autosomal recessive 5 (OMIM:611091)
- WDR83OS: neurodevelopmental disorder with variable familial hypercholanemia (OMIM:621016, 5/14)
- TWIST1: Saethre-Chotzen syndrome (ORPHA:794, occasional)
- EVC2: acrofacial dysostosis, Weyers type (OMIM:193530)
- WDR73: Galloway-Mowat syndrome (ORPHA:2065, occasional)
- KDM2B: neurodevelopmental disorder with congenital cardiac defects and variable renal and ocular abnormalities (OMIM:621474, 1/8)
- RLIM: intellectual disability, X-linked 61 (OMIM:300978)
- PTCH1: Microform holoprosencephaly (ORPHA:280200, frequent); Midline interhemispheric variant of holoprosencephaly (ORPHA:93926, very frequent); Lobar holoprosencephaly (ORPHA:93924, very frequent); 3 more
- TRAPPC9: intellectual developmental disorder, autosomal recessive 13 (OMIM:613192, 1/3)
- FGFR1: Microform holoprosencephaly (ORPHA:280200, frequent); Trigonocephaly 1 (OMIM:190440, 1/1); Non-syndromic metopic craniosynostosis (ORPHA:3366, frequent); 3 more
- DPYSL5: Ritscher-Schinzel syndrome 4 (OMIM:619435, 2/6)
- SHPK: Isolated sedoheptulokinase deficiency (ORPHA:440713, frequent)
- DYRK1A: DYRK1A-related intellectual disability syndrome (OMIM:614104, 3/6)
- ZNF699: DEGCAGS syndrome (OMIM:619488, 2/13)
- GNB2: neurodevelopmental disorder with hypotonia and dysmorphic facies (OMIM:619503, 1/12)
- DLL1 (delta like canonical Notch ligand 1): Microform holoprosencephaly (ORPHA:280200, frequent); Midline interhemispheric variant of holoprosencephaly (ORPHA:93926, very frequent); Lobar holoprosencephaly (ORPHA:93924, very frequent); 2 more
- NDP: Norrie disease (ORPHA:649, very frequent)
- MSL2: Karayol-Borroto-Haghshenas neurodevelopmental syndrome (OMIM:620985, 2/25)
- COX14: mitochondrial complex IV deficiency, nuclear type 10 (OMIM:619053, 1/1)
- GAS1: Microform holoprosencephaly (ORPHA:280200, frequent); Midline interhemispheric variant of holoprosencephaly (ORPHA:93926, very frequent); Lobar holoprosencephaly (ORPHA:93924, very frequent); 2 more
- PDGFRB: acroosteolysis-keloid-like lesions-premature aging syndrome (OMIM:601812, 2/4)
- DISP1: Microform holoprosencephaly (ORPHA:280200, frequent); Midline interhemispheric variant of holoprosencephaly (ORPHA:93926, very frequent); Lobar holoprosencephaly (ORPHA:93924, very frequent); 2 more
- EPG5: Vici syndrome (OMIM:242840, 1/27); Vici syndrome (ORPHA:1493, occasional)
- FGFR2: Saethre-Chotzen syndrome (ORPHA:794, occasional)
- GJA8: chromosome 1q21.1 deletion syndrome (OMIM:612474, 1/21)
- RAB3GAP2: Cataract-intellectual disability-hypogonadism syndrome (ORPHA:1387, frequent)
- PI4K2A: neurodevelopmental disorder with hyperkinetic movements, seizures, and structural brain abnormalities (OMIM:620732, 2/4)
- PAH: Maternal phenylketonuria syndrome (ORPHA:2209, very rare)
- LRRC8C: telangiectasia, impaired intellectual development, microcephaly, metaphyseal dysplasia, eye abnormalities, and short stature (OMIM:621056, 1/2)
- TGIF1: Microform holoprosencephaly (ORPHA:280200, frequent); holoprosencephaly 4 (OMIM:142946); Midline interhemispheric variant of holoprosencephaly (ORPHA:93926, very frequent); 3 more
- NDE1: Hydranencephaly (ORPHA:2177, frequent)
- WDR19: Cranioectodermal dysplasia (ORPHA:1515, frequent)
- GJA1: Oculodentodigital dysplasia (ORPHA:2710, frequent)
- LIG4: DNA ligase IV deficiency (OMIM:606593)
- CTCF: CTCF-related neurodevelopmental disorder (OMIM:615502, 1/46)
- CUX1: global developmental delay with or without impaired intellectual development (OMIM:618330, 1/9)
- SMPD4 (sphingomyelin phosphodiesterase 4): neurodevelopmental disorder with microcephaly, arthrogryposis, and structural brain anomalies (OMIM:618622, 1/21)
- RERE: neurodevelopmental disorder with or without anomalies of the brain, eye, or heart (OMIM:616975, 1/10)
- CLCN3: neurodevelopmental disorder with hypotonia and brain abnormalities (OMIM:619512, 1/9)
- RAD21: Cornelia de Lange syndrome 4 (OMIM:614701, 2/4)
- CAPRIN1 (cell cycle associated protein 1): neurodevelopmental disorder with language impairment, autism, and attention deficit-hyperactivity disorder (OMIM:620782, 1/12)
- GON7: Galloway-Mowat syndrome (ORPHA:2065, occasional)
- STIM1: Stormorken syndrome (OMIM:185070)
- XRCC4: short stature, microcephaly, and endocrine dysfunction (OMIM:616541, 2/2)
- AP3D1 (adaptor related protein complex 3 subunit delta 1): Hermansky-Pudlak syndrome 10 (OMIM:617050, 1/1)
- KAT8: Li-Ghorbani-Weisz-Hubshman syndrome (OMIM:618974, 1/9)
- PDE4D: PDE4D haploinsufficiency syndrome (ORPHA:439822, occasional)
- YRDC: Galloway-Mowat syndrome (ORPHA:2065, occasional)
- MSX2: craniosynostosis 2 (OMIM:604757, 2/8)
- ACBD5: retinal dystrophy with leukodystrophy (OMIM:618863, 1/1)
- SIX3: Microform holoprosencephaly (ORPHA:280200, frequent); Midline interhemispheric variant of holoprosencephaly (ORPHA:93926, very frequent); Lobar holoprosencephaly (ORPHA:93924, very frequent); 3 more
- RNU4-2: neurodevelopmental disorder with hypotonia, brain anomalies, distinctive facies, and absent language (OMIM:620851, 3/20)
- PAN2: developmental delay with variable cardiac and renal congenital anomalies and dysmorphic facies (OMIM:621384, 1/1)
- GPT2: glutamate pyruvate transaminase 2 deficiency (OMIM:616281, 1/3); Postnatal microcephaly-infantile hypotonia-spastic diplegia-dysarthria-intellectual disability syndrome (ORPHA:477673, frequent)
- GTF2H5: Trichothiodystrophy (ORPHA:33364, occasional); trichothiodystrophy 3, photosensitive (OMIM:616395, 1/1)
- RNU2-2: developmental and epileptic encephalopathy 119 (OMIM:621304, 1/1)
- DDB1: White-Kernohan syndrome (OMIM:619426, 1/8)
- OSGEP (O-sialoglycoprotein endopeptidase): Galloway-Mowat syndrome (ORPHA:2065, occasional)
- ALDH18A1: ALDH18A1-related de Barsy syndrome (OMIM:219150)
- EVC: acrofacial dysostosis, Weyers type (OMIM:193530)
- ERCC2: Trichothiodystrophy (ORPHA:33364, occasional)
- CILK1: endocrine-cerebro-osteodysplasia syndrome (OMIM:612651, 1/1)
- ARID1B (AT-rich interaction domain 1B): Coffin-Siris syndrome 1 (OMIM:135900)
- GATA2: deafness-lymphedema-leukemia syndrome (OMIM:614038, occasional)
- KANSL1: Koolen-de Vries syndrome (OMIM:610443, occasional)
- KDM6A: Kabuki syndrome 1 (OMIM:147920, 3/3)
- TPRKB: Galloway-Mowat syndrome (ORPHA:2065, occasional)
- POLRMT: combined oxidative phosphorylation deficiency 55 (OMIM:619743, 1/8)
- USP9X: intellectual developmental disorder, X-linked 99, syndromic, female-restricted (OMIM:300968)
- DBR1: Trichothiodystrophy (ORPHA:33364, occasional)
- HNRNPC: intellectual developmental disorder, autosomal dominant 74 (OMIM:620688, 1/13)
- FKBP14: Ehlers-Danlos syndrome, kyphoscoliotic type, 2 (OMIM:614557, 1/1)
- PROKR2: hypogonadotropic hypogonadism 3 with or without anosmia (OMIM:244200)
- IFT122: Cranioectodermal dysplasia (ORPHA:1515, frequent); cranioectodermal dysplasia 1 (OMIM:218330)
- FANCD2: Fanconi anemia complementation group D2 (OMIM:227646, 2/29)
- HNRNPH2: intellectual developmental disorder, X-linked, syndromic, Bain type (OMIM:300986, 1/6)
- GGT1: gamma-glutamyl transpeptidase deficiency (OMIM:231950, 1/2)
- RECQL4: Baller-Gerold syndrome (ORPHA:1225, occasional)
- DCLRE1B: dyskeratosis congenita, autosomal recessive 8 (OMIM:620133, 1/3)
- CCDC32: cardiofacioneurodevelopmental syndrome (OMIM:619123, 1/2)
- BLTP1 (bridge-like lipid transfer protein family member 1): Alkuraya-Kucinskas syndrome (OMIM:617822)

Phenotype: Hypotelorism
Interpupillary distance less than 2 SD below the mean (alternatively, the appearance of an decreased interpupillary distance or closely spaced eyes).
Identifier: HP:0000601
Synonyms: Abnormally close eyes; Closely spaced eyes; Decreased distance between eye sockets; Decreased distance between eyes; Decreased interpupillary distance; Decreased orbital separation
Parent terms: is a Abnormality of globe location
